Gene set: TG(22:2(13Z,16Z)/15:0/18:3(9Z,12Z,15Z))
Species: Homo sapiens
Database: Harmonizome dataset HMDB Metabolites of Enzymes
Link: http://www.hmdb.ca/metabolites/HMDB54354
Set type: metabolite
Association: protein-metabolite associations by manual literature curation
Measurement: association by literature curation

Genes (34):
APOA1, APOA4, APOA5, APOB, APOC3, APOE, CD36, CEL, CES1, CETP, CPT1A, CPT1B, CPT2, DGAT1, DGAT2, LIPA, LIPC, LIPE, LIPF, LIPG, LPL, MGLL, MOGAT1, MOGAT2, MOGAT3,
MTTP, P4HB, PLB1, PNLIP, PNLIPRP1, PNLIPRP2, PNPLA3, PNPLA4, SLC27A1
